Organism: Homo sapiens
Source: ChEA3 tissue library, fibroblast
Content: genes co-expressed with the factor in samples of this tissue

Co-expressed genes (300):
PSMD10P3, HNRNPMP2, ITPRID2, RP3-369A17.2, SCN9A, DCBLD2, CLEC5A, MGAT5, ITGA2, NPFF, SMURF2, CHRM2, DNAJC3, RP11-692C23.1, CDIPTOSP, TRIM5, SRPRB, ABCC4, AP000350.10, CCDC50, SEMA3A, RP11-762B21.5, ARHGEF28, CASP4, RP11-613H2.2,
SPHKAP, LRRC8C, ADAMTS19, RBMS2, UHMK1, RP11-288D15.1, GGT4P, SSR3, AC013461.1, RP11-66N11.6, BZW1, CD44, HRAS, PAPSS2, RP11-309L24.6, TWSG1, CAP2, ALKAL1, SGIP1, FYCO1, SPRED3, SPCS3, SAR1A, GNAI1, ASPH,
GLRX, SLC25A5P1, PLAT, RANP3, PSME2P2, RP11-447H19.2, ABCA4, MRPS10P2, ESR1, FAM107B, STAMBPL1, YWHAZ, RPL9P2, CCDC81, MT1L, SSR1, IGLL3P, FGF5, F2RL2, ME1, ADCY10, CASP1, ARF4P4, CPED1, NIPAL3,
TMEM263, EXTL2, PDCL3P1, COPB1, SNX5P1, RP11-64K7.1, EDEM1, OGFRL1, SEC22B, GOLIM4, HSP90AA6P, TRHDE, VN1R46P, AC079834.1, P3H2, DLD, RPS16P9, RP11-79P5.10, RP11-364M6.1, COLEC10, RP11-347H15.5, GPR15, GGTLC5P, CUL2, SPCS2P4,
NAPSA, HNRNPH1, RNF152, RWDD2B, RAI14, RP11-443P15.2, APAF1, ANO4, UFL1, DOCK4, RP11-480G7.2, LMAN1, ZFP28, RP11-244H3.4, CAPZA1, DPY19L2P1, HSPE1P3, SLC38A2, FOXL1, PLAU, UGCG, PIGF, RSPH14, RPL21P123, MAP3K5,
BLOC1S3, EPHA2, STIM2, NAV3, SCUBE3, RP13-461N9.2, ERO1A, MCFD2, MCTP1, TFPI, PLCXD2, ASB5, PTPRK, PRDX3, RAP1GDS1, CTA-242H14.1, ATP6V1A, FABP4, RP11-115A15.4, RAP2C, PRRG1, HIPK2, BICC1, RAB3B, RPSAP60,
CDK5P1, TPMTP4, FTLP15, PIGU, MGST1, CTTN, DYNLL1P4, KIR2DS3, UBE4A, PHTF2, DYNLT3, LDAH, AXL, NRK, RPL36AP15, ZSWIM6, RAP2B, RPL5P31, CTB-20D2.1, MTCH2, MTRF1LP1, PALS1, PSG10P, TRPA1, RP11-632K20.6,
GLRA2, AK4P2, IL7R, RAET1K, CRIM1, PPP1CB, COPB2, EIF2B3, OR56B4, RPL12P27, ARID5B, CEP170, CDK2AP2P1, AP002884.2, SAR1B, RP1-134O19.3, LPAR3, RP11-611O2.3, RP11-320A16.1, MTCO1P47, SEC11C, RPL23AP8, ARPC3P2, EEF1GP1, FOXF1,
PDXDC2P, AC090453.1, NALF1, NAP1L5, LIG4, RP5-1057J7.1, GGH, MOCS2, SPCS2P3, NUMB, TOX2, USP9YP10, NAMPTP1, RPL5P17, TMEM106A, TMEM200A, OR7E24, NCEH1, RP11-288E14.2, ANGPT1, CDK15, EYA4, LCE2A, RP11-213G2.5, RASGRF2,
SERINC2, PDE5A, RP11-312J18.3, RP11-86K22.1, NR2F1, SP140L, MEGF9, VAMP7, SYT16, RP11-561B11.1, ARL17B, GCSHP3, PVR, RPS4Y2, RHOBTB3, COG6, LAGE3P1, HNRNPA1P72, CDK7P1, NECTIN3, GBP3, PAPOLG, DKK1, HGF, LRRIQ3,
TRA2A, URGCP-MRPS24, CDC42, RP11-326E7.1, RPL23AP93, ANXA2P1, CFL2, H2AZ1, AC092580.1, RP11-460N11.2, RP11-665C16.9, PPP3CA, CDC42SE2, TPMTP1, RP11-78H18.2, ACSL4, CAP1, TXLNA, ACTBP7, TSPAN14, ALG6, ITGB1, ANAPC4, RPL7AP33, TP53BP1,
RPL7L1P12, ATP4A, MOSPD2, SAR1AP4, DUSP8P5, MPHOSPH6, MAPK1IP1L, RPL23AP97, EREG, MMADHC, EIF1AY, SNRPEP2, TOR1AIP2, RP11-85G20.2, DDIT4L, SLC20A1, SKP1, TCF21, SSU72P1, PSMA5, RPL36AP29, RP11-234B24.6, MED21, NQO1, OLR1

Transcription factor: ZNF804A (zinc finger protein 804A)
